Organism: Mus musculus
Source: Gene Ontology annotations
Aspect: molecular function
Evidence codes: IBA biological aspect of ancestor; IEA electronic annotation; ISO sequence orthology; ISS sequence or structural similarity

Genes annotated directly (5):
- Rhcg (Rh family C glycoprotein): enables, ISS; IEA; ISO
- Aqp6 (aquaporin 6): enables, ISS; ISO
- Aqp1 (aquaporin 1): enables, ISS; IBA; IEA; ISO
- Rhag (Rh associated glycoprotein): enables, ISS; IEA; ISO
- Rhbg (Rh family B glycoprotein): enables, ISS; IEA; ISO

GO term: carbon dioxide transmembrane transporter activity
Enables the transfer of carbon dioxide (CO2) from one side of a membrane to the other.
Identifier: GO:0035379
Parent terms: is a transmembrane transporter activity
